Gene list: NIHOVCAR3
Species: Homo sapiens
Database: Harmonizome dataset CCLE Cell Line Gene Expression Profiles
Description: Human caucasian ovary adenocarcinoma cell line; established from a 60 years old caucasian female. (BRENDA Tissue and Enzyme Source Ontology, BTO_0000812)
Set type: cell line
Association: gene-cell line associations by differential expression of gene across cell lines
Measurement: gene expression by microarray

High expression (326):
OPRPN ZNF780A NDUFA3 PRPF31 PLEKHG2 ZNF780B SAMD4B LENG1 TSEN34 LOC100505650 TFPT MBOAT7 CNOT3 WDR5B SUPT5H DNAJC11 PLD3 MED29 SLC49A4 CD47 KPNA1 HSPBAP1 EMX2 SPON1 AKT2
PAF1 RYK TIMM50 KCTD21 ALG8 EMX2OS LRFN1 NOL9 MEOX1 LENG8 C19orf12 USF3 DYRK1B USP35 YIF1B CLIC5 PSMC4 NDUFC2 RAB11FIP2 EMSY POP4 CLNS1A RHEX ZMYM1 ZNF148
TMC4 NPR1 BBOX1 RSF1 INTS4 SARS2 LZTS2 FBL LRCH2 UMPS IFT57 AAMDC H1-6 CDH6 ITGB8 SERTAD3 EID2B OSBPL11 EID2 TRHDE TTC17 C1orf159 KDM5C PPFIBP1 PAK4
PAK1 USP25 ACER3 BMP7 NPAS3 SIM1 MORF4L2 PLEKHM2 SMAD6 RAB11FIP4 EIF3K MTCL2 IFT43 MRPS12 PDE9A CA2 C19orf47 MRPL43 PSMD8 MUC7 ZNF562 GABRA2 THOC5 CDH18 TMEM100
COX7B2 URI1 SERTAD1 RNF180 AMOTL2 DPCD DNAJC16 TMPRSS15 GTPBP8 NF1 CACUL1 ZNF331 PIK3R4 LIX1 CAMTA1 MUC16 SLC34A2 GDPD5 SLC25A34 CMYA5 KLHL14 TIMMDC1 PSMD6 GFOD3P INTS11
RPS16 CAPN6 CLDN6 NRG2 SMIM43 PCTP PRRT3 CCNE1 ULK4 PAX8 ZBED5 SPOCK2 PLXNB1 RC3H2 MYO10 C4orf54 NDUFB10 PUM3 ARHGEF17 CDR2L SH3RF1 BRD3OS BEAN1 HDAC7 KPNA4
FHDC1 PART1 ECH1 ZNF585A FAAP20 THOC7 CCDC6 NF2 CYTH3 FLG SLC26A7 MIX23 TUG1 GPR162 PPP1CB RMP64 FAM107A GPS1 LIMK2 CILP ZNF573 TMCC1 RER1 PRKCI METRNL
PARD3B ZNF875 SLC20A2 DDX42 SCD5 OSBPL10 DNAAF4 HOXA2 TWNK GTF3C4 FGF18 RIPK4 STOX2 TRIM44 FCHO2 UBE2J2 UQCRC1 CSNK1D MLF1 WFDC2 BTC ZNF527 NEK11 TMCC3 PHF13
WDR11 ATXN7 TRAM1L1 SMIM12 FAM181A DHX36 SPATA2 CEP95 RAI14 SNX4 WSCD2 ATP5PF GUCA2B ADAMTS8 ICE2 FAM162A AURKAIP1 MRPL20 LYG2 TSPAN12 ACADL FAM171A2 PPP1R1A TMEM223 WBP1L
ST6GAL2 SOX17 DACT2 SURF1 BOC UPK1B RNF181 WT1 DIRAS2 HOXA-AS3 IGSF9 MTG1 GAS1 TMTC1 TSKU KAT6B ZNRD2 ANKRD45 CMTM6 DNAI7 BEX4 FBN2 ANKEF1 MAB21L3 COL26A1
CMTM7 RESF1 NTN1 EIF4E2 ZBBX RPS3 SCARA3 WWC2 SYNGR3 HES4 TMEM178A TBL3 SPSB3 LINC00312 TRAF4 ZNF462 U2SURP FRMD5 PPA1 SIAH3 RASL12 CDC37L1 NUCKS1 FJX1 PLPP6
LINC00052 BID AGTRAP KCNS1 SPICE1 SSUH2 YME1L1 MRPS22 EIF4G2 U2AF1 AFAP1 ARMC7 LHX1 SLITRK2 CACNB3 KAZN EGFL6 QSER1 MRPL3 TMEM221 YES1 RPL32P3 MEX3A UBIAD1 LGALS14
ZNF260 TASP1 DNAAF2 ELMOD2 HIF1AN LOC100129550 CRISPLD1 LRRC47 COL9A1 RIMS1 ZYG11A COIL PTRH2 RASGEF1A ATR MGC45800 PRIMA1 SPINT2 ZNF383 HM13 AGRN ADORA1 KHDC4 CHODL ZNF546
ADAM21

Low expression (202):
PDE6D, TNFAIP6, RGS9BP, PKHD1, SEC61A2, FAM228A, ETAA1, HIBADH, HDDC3, KCNE5, ACTMAP, LOC100506358, SPATA45, OR10H2, MCEE, CFDP1, TYRO3P, CDR2, PRG4, DIO1, ARL8B, TANGO6, MEOX2, ZFP57, CDS2,
LINC00523, ADAM28, ITSN2, ACLY, SLC7A6, FOXJ2, OCLM, TAOK2, ZNF224, ABCC11, KXD1, COL17A1, C16orf95, STAR, FGF14, HS6ST3, LRRC28, FEZF2, DNAJB8-AS1, TFB1M, CORO7, FGF16, WNT16, CEP57, MLC1,
MUCL3, FZR1, EPS15L1, NDEL1, STRIP2, TAS2R50, RPRML, ZSCAN4, GLS, RAB8A, LYPLAL1, VPS33B, SPATC1, CADM3, SUCNR1, VKORC1, CYP4F8, CAMTA2, LOC285889, TERF2IP, STAT5B, ACKR1, STX2, PLG, THOC6,
TRAV12-3, SERPINC1, ZNF689, SNHG32, WFDC5, C3AR1, TREH, REG3G, JARID2-AS1, OSCAR, ZNF674, KIRREL3, DTD2, COLGALT1, RHOT1, ZNF592, TAF3, VPS4A, CLEC4C, SOX7, CRYL1, ZFP1, ADGRF3, RELCH, NFATC2,
FMO3, LDB3, DENND6B, DQX1, LINC00307, SNX17, MLANA, SRR, STX12, SMG9, FES, FCER2, CCND2, STOML1, FCAR, LDHAL6B, PAN2, PCDHGC3, NDE1, ACAT1, SLX4, ANKUB1, PTPRA, AKAP8, HCFC1R1,
C19orf73, SLC16A11, SYNE3, PPP1R3E, TAB1, BRINP2, DOCK9, VPS11, SLURP1, LOC283588, RTTN, GGNBP2, ZNF154, TMEM101, LOC100128164, OOSP2, CEPT1, PEBP1, H4C13, RBM12B-AS1, HDAC10, RPL13, NT5C3A, CRTC1, CYLD,
C19orf44, SERPINB10, PTGFR, SMIM7, REXO1, VAMP2, WDR47, TCL1B, BAX, LPCAT3, NPIPB15, SND1, C9orf152, CCL26, RPL28, KIAA0930, SRCAP, CEP85, IQCF4P, TRIM4, OR1F2P, BCLAF3, ADRA1A, PAEP, ZNF785,
ATP6V0A1, ZNF318, LINS1, SPRYD7, ZNF267, FNDC1, RP2, TTLL11, MLX, GAN, POLK, PPBP, ADRA1D, ABI1, ARFGAP3, PEF1, DGCR5, AKR7A3, HERC3, SHISA6, S100Z, IHO1, MAGEA11, PID1, TTC36,
SPRR1B, PIGF
